Organism: Homo sapiens
Source: Rat Genome Database disease ontology annotations
Evidence codes: IAGP association of genotype and phenotype

Genes annotated directly (1):
- STAT3 (signal transducer and activator of transcription 3): IAGP from ClinVar PMID:24797340

Disease: follicular dendritic cell sarcoma
A dendritic cell sarcoma cancer that effects the follicular dendritic cells.
Identifier: DOID:6262
Synonyms: follicular dendritic cell tumour
Parent terms: is a malignant histiocytic disease; is a dendritic cell sarcoma; is a leukocyte disease
